Organism: Bos taurus
Source: Gene Ontology annotations
Aspect: biological process
Evidence codes: IDA direct assay; IEA electronic annotation; ISS sequence or structural similarity

Genes annotated directly (4):
- CHI3L1 (chitinase 3 like 1): involved in, IEA; ISS
- KRT5 (keratin 5): involved in, ISS
- OXT (oxytocin/neurophysin I prepropeptide): involved in, IDA (happens during milk ejection reflex) PMID:11504382
- PRL (prolactin): involved in, IDA (happens during milk ejection reflex) PMID:11504382

Genes annotated directly: involved in, IEA (8):
PTGER4 TUBA1A BDKRB2 KCNK4 ATR PPL SOST SCEL

Further genes annotated to more specific terms (63):
A0AAF6YHR7 ANKRD1 AQP1 ATOH7 ATP1A2 BAK1 CASP2 CAV3 CD40 CHEK1 CHRNA10 CHRNA9 CNTNAP2 COL1A1 CSRP3 F11R F1MLH0 FADD GADD45A GSN HTT IL1B IRF1 JUP KCNQ1
KIT LHFPL5 LOC101904413 MAP3K1 MAP3K14 MAP3K2 MAPK3 NEUROG1 NRXN2 OTOF PDE2A PECAM1 PIK3CA PKD1L3 PKD2 PKD2L1 PTN PTPRQ RYR2 SCN10A SCN11A SCN1A SLC8A1 SLC9A1 STRA6
TCAP TIFAB TLR3 TLR7 TLR8 TMC2 TMEM120A TMEM150C TMEM87A TNFRSF1A TNFRSF8 TNFSF14 TRPA1

GO term: response to mechanical stimulus
Any process that results in a change in state or activity of a cell or an organism (in terms of movement, secretion, enzyme production, gene expression, etc.) as a result of a mechanical stimulus.
Identifier: GO:0009612
Synonyms: mechanical stimulus response
Parent terms: is a response to external stimulus; is a response to abiotic stimulus
Child terms with annotated genes: mechanosensory behavior (6); response to auditory stimulus (12); response to muscle stretch (9); detection of mechanical stimulus (22); cellular response to mechanical stimulus (28); response to ultrasound (1)
